Organism: Bos taurus
Source: Gene Ontology annotations
Aspect: biological process
Evidence codes: IBA biological aspect of ancestor; IDA direct assay; IEA electronic annotation; ISS sequence or structural similarity; TAS traceable author statement

Genes annotated directly (10):
- ACACA (acetyl-CoA carboxylase alpha): involved in, IEA; ISS; IBA
- ACSF3 (acyl-CoA synthetase family member 3): involved in, IBA; IEA
- ACSM1 (acyl-CoA synthetase medium chain family member 1): involved in, ISS; IBA
- CBR4 (carbonyl reductase 4): involved in, ISS; IBA; IEA
- FASN: involved in, IEA; IBA
- LIPC (lipase C, hepatic type): involved in, IBA; IEA
- LPL (lipoprotein lipase): involved in, IDA PMID:18635818; IBA
- MCAT (malonyl-CoA-acyl carrier protein transacylase): involved in, IBA; IEA
- NDUFAB1 (NADH:ubiquinone oxidoreductase subunit AB1): involved in, TAS PMID:1907568; IEA
- OXSM (3-oxoacyl-ACP synthase, mitochondrial): involved in, IEA; IBA

Genes annotated directly: involved in, IEA (20):
- ABCD2 (ATP binding cassette subfamily D member 2)
- ABCD3 (ATP binding cassette subfamily D member 3)
- ACACB (acetyl-CoA carboxylase beta)
- ACOT8 (acyl-CoA thioesterase 8)
- EHHADH (enoyl-CoA hydratase and 3-hydroxyacyl CoA dehydrogenase)
- ELOVL2
- ELOVL6
- ELOVL7
- FADS2
- HACD1 (3-hydroxyacyl-CoA dehydratase 1)
- HACD2 (3-hydroxyacyl-CoA dehydratase 2)
- HACD3 (3-hydroxyacyl-CoA dehydratase 3)
- HACD4 (3-hydroxyacyl-CoA dehydratase 4)
- HSD17B12 (hydroxysteroid 17-beta dehydrogenase 12)
- HSD17B4 (hydroxysteroid 17-beta dehydrogenase 4)
- HSD17B8 (hydroxysteroid 17-beta dehydrogenase 8)
- MLYCD (malonyl-CoA decarboxylase)
- PLA2G1B (phospholipase A2 group IB)
- TECR (trans-2,3-enoyl-CoA reductase)
- TMEM135 (transmembrane protein 135)

Genes annotated directly: involved in, IBA (7):
- ACLY (ATP citrate lyase)
- ACSM3 (acyl-CoA synthetase medium chain family member 3)
- ACSM4 (acyl-CoA synthetase medium chain family member 4)
- LIPG (lipase G, endothelial type)
- PNLIP (pancreatic lipase)
- PNLIPRP2 (pancreatic lipase related protein 2)
- PNLIPRP3 (pancreatic lipase related protein 3)

Further genes annotated to more specific terms (38):
A0A3Q1NDB1, ABHD1, ABHD2, ABHD3, ACSBG1, ALOX12B, ALOX15, ALOX15B, ALOX5, ALOXE3, CD74, DAGLB, E1BBK7, ELOVL3, ELOVL4, ELOVL5, FADS2B, FADS3, LIAS, LOC281806, LOC327709, LOC783879, LTC4S, OLAH, PLA2G4A,
PLP1, PRXL2B, PTGDS, PTGES, PTGES2, PTGES3, PTGIS, PTGS1, PTGS2, SCD, SCD5, TBXAS1, TECRL

GO term: fatty acid biosynthetic process
The chemical reactions and pathways resulting in the formation of a fatty acid, any of the aliphatic monocarboxylic acids that can be liberated by hydrolysis from naturally occurring fats and oils. Fatty acids are predominantly straight-chain acids of 4 to 24 carbon atoms, which may be saturated or unsaturated; branched fatty acids and hydroxy fatty acids also occur, and very long chain acids of over 30 carbons are found in waxes.
Identifier: GO:0006633
Synonyms: fatty acid anabolism; fatty acid biosynthesis; fatty acid formation; fatty acid synthesis
Parent terms: is a fatty acid metabolic process; is a lipid biosynthetic process; is a monocarboxylic acid biosynthetic process
Child terms with annotated genes: unsaturated fatty acid biosynthetic process (26); lipoate biosynthetic process (1); fatty acid elongation (13); long-chain fatty acid biosynthetic process (13); very long-chain fatty acid biosynthetic process (13); short-chain fatty acid biosynthetic process (1); medium-chain fatty acid biosynthetic process (5); monounsaturated fatty acid biosynthetic process (1)
